# dominant optic atrophy plus syndrome

Organism: Rattus norvegicus
Source: Rat Genome Database disease ontology annotations
Evidence codes: ISO sequence orthology

A syndrome characterized by visual loss and sensorineural hearing loss with onset in childhood and associated with other symptoms including; progressive external ophthalmoplegia, muscle cramps, hyperreflexia, and ataxia that has material basis in heterozygous mutation in the OPA1 gene on chromosome 3q29.

Genes annotated directly (1):
- Opa1 (OPA1, mitochondrial dynamin like GTPase): ISO from CTD; ISO from OMIM; ISO from ClinVar PMID:11017079

Identifier: DOID:0111340
Synonyms: AUTOSOMAL DOMINANT OPTIC ATROPHY PLUS SYNDROME; DOA+; OPA1-RELATED OPTIC ATROPHY WITH OR WITHOUT EXTRAOCULAR FEATURES; optic atrophy 1 and deafness; optic atrophy plus syndrome; optic atrophy with or without deafness, ophthalmoplegia, myopathy, ataxia, and neuropathy
Parent terms: is a autosomal dominant disease; is a sensorineural hearing loss; is a syndrome; is a Hereditary Optic Atrophies
